Organism: Homo sapiens
Source: Gene Ontology annotations
Aspect: molecular function
Evidence codes: IDA direct assay

Genes annotated directly (1):
- IL22RA2 (interleukin 22 receptor subunit alpha 2): enables, IDA PMID:11390453

GO term: interleukin-22 binding
Binding to interleukin-22.
Identifier: GO:0042017
Synonyms: IL-22 binding
Parent terms: is a cytokine binding
